Gene list: slow-twitch skeletal muscle fiber contraction
Species: Homo sapiens
Database: Harmonizome dataset GO Biological Process Annotations 2023
Description: A process in which force is generated within slow-twitch skeletal muscle tissue, resulting in a change in muscle geometry. Force generation involves a chemo-mechanical energy conversion step that is carried out by the actin/myosin complex activity, which generates force through ATP hydrolysis. The slow-twitch skeletal muscle is characterized by slow time parameters, low force development and resistance to fatigue. (Gene Ontology, GO_0031444)
Link: http://amigo.geneontology.org/amigo/term/GO_0031444
Set type: biological process
Association: gene-biological process associations from curated gene annotations
Measurement: association by literature curation

Genes (1):
- TNNT1 (troponin T1, slow skeletal type)
